GPCR signaling-G alpha q
Homo sapiens, INOH, ConsensusPathDB

Genes (274):
GAL, LHB, IL3, WNT3, IFNW1, FGF21, IFNA5, TNF, CGB8, EDN3, BMP5, VEGFD, HBEGF, AGTR1, BMP15, VEGFC, GDF6, HGF, FZD6, IFNA1, WNT7B, PLCB1, SST, GRM8, GDF3,
AGT, VIP, PRKCB, DHH, BRAF, GDF11, MSTN, EPO, IL5, INHBE, TAC3, GRM1, GDF2, PRKCG, ITPR3, ADORA2B, DRD4, IL15, GNB5, IL6, IFNA10, GRM3, IFNA16, MAPK3, GNAI1,
GHRH, IFNA4, CALCA, KNG1, IGF1, RGS1, EDN1, PRL, ADORA1, CSH1, POMC, RGS20, PRKCE, IFNA21, GNRH1, MAPK1, IL12A, FZD3, DLL1, WNT8A, FGF16, FGF4, LEP, BMP4, RGS4,
GDF9, CXCL8, ADORA2A, RGS3, JAG1, FASLG, NPY, IFNA8, IL16, WNT2, NPPA, RGS11, TSHB, IL17A, PLCB4, INHBA, TAC1, WNT10B, GDF10, PRKCH, RGS19, PPY, FGF10, FZD2, DRD2,
OXT, EDN2, RGS7, IGF2, PDGFB, ITPR1, WNT7A, WNT9A, GRM6, RGS6, NTF4, DRD5, PRKCD, RGS13, RGS5, RGS9, FZD4, DRD3, PLCB3, JAG2, CGB5, CD86, NTF3, WNT6, AGTR2,
IL13, CD40LG, NDP, GNB3, INHBB, FGF8, IL18, DLL3, CGB3, NGF, BMP8B, PDGFA, TGFB3, GRM2, FGF6, GDF7, BDNF, IL1B, IFNA7, BMP7, PLCB2, FGF20, TXLNA, INS, RGS12,
BMP3, SHH, CSH2, GNGT2, FSHB, NRG1, WNT16, NRG2, FGF19, WNT3A, IL11, CXCR2, IL10, IFNA2, WNT5A, IFNA17, CGB7, GH1, FZD5, GRM4, FGF23, FZD10, TMIGD3, NRG4, IFNB1,
CGA, TRH, TNFSF10, IFNA13, MLN, PRKCA, RGS2, FZD8, IFNA6, FGF1, TGFA, FGF5, BTC, GRP, DLL4, CD80, WNT5B, GAST, FGF14, EGF, VEGFB, RGS18, IFNG, WNT9B, BMP6,
GDF5, THPO, DRD1, FGF9, BMP10, IL9, GCG, IL7, ADORA3, PRLH, ARAF, PRKCQ, KITLG, TGFB2, RGS17, IL1A, RGS10, LIF, FGF7, AREG, IL12B, FGF17, NODAL, PRKCZ, PRKCI,
IFNA14, WNT8B, WNT4, GRM5, SMO, FGF2, CSF3, BMP2, CSF2, WNT1, SCT, DBI, FGF11, INHA, FGF22, RGS14, RGS16, MAP2K1, AVP, WNT10A, IL4, FGF13, NRG3, LTA, CXCR1,
WNT11, FZD9, GIP, FGF3, FGF18, CALCB, EREG, FZD1, GRM7, WNT2B, CCK, TGFB1, IHH, GDNF, INHBC, CRH, RGS8, FZD7, VEGFA, RAF1, GNAQ, PYY, GNAI2, MAP2K2
